# MP_ABNORMAL_LATERAL_GENICULATE_NUCLEUS_MORPHOLOGY

Organism: Mus musculus
Source: MSigDB 2026.2.Mm, Mammalian Phenotype Ontology

any structural anomaly of the group of neurons that serve as the primary processor of visual information received from the retina via the optic tract and send processed information to the visual cortex of the occipital lobe

Members (8):
Ap3b1, B2m, Cd247, Chrnb2, Hcar1, Mycbp2, Slc38a8, Tenm2

Exact source: MP:0004165
